Organism: Homo sapiens
Source: Harmonizome dataset GO Biological Process Annotations
Set type: biological process
Association: gene-biological process associations from curated gene annotations
Measurement: association by literature curation

Genes (55):
- ABRAXAS1 (abraxas 1, BRCA1 A complex subunit)
- ANKRD1 (ankyrin repeat domain 1)
- APBB1 (amyloid beta precursor protein binding family B member 1)
- APEX1 (apurinic/apyrimidinic endodeoxyribonuclease 1)
- ATM (ATM serine/threonine kinase)
- ATR (ATR checkpoint kinase)
- BABAM1 (BRISC and BRCA1 A complex member 1)
- BABAM2 (BRISC and BRCA1 A complex member 2)
- BCLAF1 (BCL2 associated transcription factor 1)
- BRCA1 (BRCA1 DNA repair associated)
- BRCC3 (BRCA1/BRCA2-containing complex subunit 3)
- CCAR2 (cell cycle and apoptosis regulator 2)
- CEBPG (CCAAT enhancer binding protein gamma)
- DDX5 (DEAD-box helicase 5)
- EEF1E1 (eukaryotic translation elongation factor 1 epsilon 1)
- EGFR (epidermal growth factor receptor)
- EYA1 (EYA transcriptional coactivator and phosphatase 1)
- EYA3 (EYA transcriptional coactivator and phosphatase 3)
- FBH1 (F-box DNA helicase 1)
- FGF10 (fibroblast growth factor 10)
- FOXM1 (forkhead box M1)
- H2AX (H2A.X variant histone)
- HIC1 (HIC ZBTB transcriptional repressor 1)
- HMGA2 (high mobility group AT-hook 2)
- MGMT (O-6-methylguanine-DNA methyltransferase)
- MSX1 (msh homeobox 1)
- MYC (MYC proto-oncogene, bHLH transcription factor)
- NACC2 (NACC family member 2)
- NKX3-1 (NK3 homeobox 1)
- NPAS2 (neuronal PAS domain protein 2)
- NSMCE1 (NSE1 component of SMC5/6 complex)
- NSMCE4A (NSE4A component of SMC5/6 complex)
- NUDT16 (nudix hydrolase 16)
- PIAS4 (protein inhibitor of activated STAT 4)
- PLA2R1 (phospholipase A2 receptor 1)
- PMAIP1 (phorbol-12-myristate-13-acetate-induced protein 1)
- PRKCD (protein kinase C delta)
- PRKCG (protein kinase C gamma)
- RAD9A (RAD9 checkpoint clamp component A)
- RNF168 (ring finger protein 168)
- RNF8 (ring finger protein 8)
- SETMAR (SET and mariner transposase domain methyltransferase)
- SIRT1 (sirtuin 1)
- SKIL (SKI like proto-oncogene)
- SPIDR (scaffold protein involved in DNA repair)
- SPRED1 (sprouty related EVH1 domain containing 1)
- SPRED2 (sprouty related EVH1 domain containing 2)
- STEAP3 (STEAP3 metalloreductase)
- TMEM161A (transmembrane protein 161A)
- TP73 (tumor protein p73)
- TRIM28 (tripartite motif containing 28)
- UBE2N (ubiquitin conjugating enzyme E2 N)
- UBE2V2 (ubiquitin conjugating enzyme E2 V2)
- UIMC1 (ubiquitin interaction motif containing 1)
- ZNF385A (zinc finger protein 385A)

Gene set: positive regulation of response to dna damage stimulus
Any process that activates or increases the frequency, rate or extent of response to DNA damage stimulus. (Gene Ontology, GO_2001022)
Link: http://amigo.geneontology.org/amigo/term/GO:2001022
